bronchiolo-alveolar adenocarcinoma
Xenopus laevis, Alliance of Genome Resources disease annotations

A lung adenocarcinoma characterized by a predominantly lepidic pattern and 5 mm or less invasion in greatest dimension.

Identifier: DOID:4926
Synonyms: alveolar adenocarcinoma; alveolar adenocarcinomas; alveolar carcinoma; alveolar carcinomas; Alveolar Cell Carcinoma; bronchioalveolar carcinoma
Parent terms: is a lung adenocarcinoma
Evidence codes: IEA electronic annotation

Associated genes (11):
- alx4.L (ALX homeobox 4 L homeolog): implicated via orthology, IEA based on ALX4 (Hsa)
- alx4.S (ALX homeobox 4 S homeolog): implicated via orthology, IEA based on ALX4 (Hsa)
- ccnd1.L (cyclin D1 L homeolog): marker via orthology, IEA based on CCND1 (Hsa)
- ccnd1.S (cyclin D1 S homeolog): marker via orthology, IEA based on CCND1 (Hsa)
- dnmt1.L (DNA methyltransferase 1 L homeolog): marker via orthology, IEA based on DNMT1 (Hsa)
- dnmt1.S (DNA methyltransferase 1 S homeolog): marker via orthology, IEA based on DNMT1 (Hsa)
- egfr.L (epidermal growth factor receptor L homeolog): implicated via orthology, IEA based on EGFR (Hsa)
- egfr.S (epidermal growth factor receptor S homeolog): implicated via orthology, IEA based on EGFR (Hsa)
- egr1.L (early growth response 1 L homeolog): marker via orthology, IEA based on EGR1 (Hsa)
- egr1.S (early growth response 1 S homeolog): marker via orthology, IEA based on EGR1 (Hsa)
- gstp1.L (glutathione S-transferase pi 1 L homeolog): implicated via orthology, IEA based on GSTP1 (Hsa)
